Organism: Caenorhabditis elegans
Source: Gene Ontology annotations
Aspect: biological process
Evidence codes: IDA direct assay

Genes annotated directly (2):
- ttr-52 (Transthyretin-like protein 52): involved in, IDA PMID:20526330
- ced-1 (Cell death abnormality protein 1): involved in, IDA PMID:11163239

GO term: recognition of apoptotic cell
The process in which a cell interprets signals (in the form of specific proteins and lipids) on the surface of a dying cell which it will engulf and remove by phagocytosis.
Identifier: GO:0043654
Synonyms: detection of apoptotic cell; detection of apoptotic cell corpse; detection of cell corpse; recognition of apoptotic cell corpse; recognition of cell corpse
Parent terms: is a phagocytosis, recognition; part of apoptotic cell clearance
